Organism: Homo sapiens
Source: Enrichr library Rare Diseases GeneRIF Gene Lists
Set type: genes associated with a disease
Resource: https://www.ncbi.nlm.nih.gov/gene/about-generif

Genes (106):
- FCGR1A (Fc gamma receptor Ia)
- CMA1 (chymase 1)
- PTGDS (prostaglandin D2 synthase)
- RUNX1 (RUNX family transcription factor 1)
- IL3RA (interleukin 3 receptor subunit alpha)
- PDCD1 (programmed cell death 1)
- IL9 (interleukin 9)
- NTRK1 (neurotrophic receptor tyrosine kinase 1)
- CASP3 (caspase 3)
- DNMT3A (DNA methyltransferase 3 alpha)
- SRSF2 (serine and arginine rich splicing factor 2)
- TNFRSF9 (TNF receptor superfamily member 9)
- SERPINB6 (serpin family B member 6)
- JAK2 (Janus kinase 2)
- DKK1 (dickkopf Wnt signaling pathway inhibitor 1)
- CCL26 (C-C motif chemokine ligand 26)
- CBL (Cbl proto-oncogene)
- TRPV1 (transient receptor potential cation channel subfamily V member 1)
- FIP1L1 (factor interacting with PAPOLA and CPSF1)
- IL2RA (interleukin 2 receptor subunit alpha)
- TET2 (tet methylcytosine dioxygenase 2)
- CHIC2 (cysteine rich hydrophobic domain 2)
- MICA (MHC class I polypeptide-related sequence A)
- CTSG (cathepsin G)
- STAT3 (signal transducer and activator of transcription 3)
- KITLG (KIT ligand)
- CD52 (CD52 molecule)
- IDH2 (isocitrate dehydrogenase (NADP(+)) 2)
- NCR1 (natural cytotoxicity triggering receptor 1)
- SIGLEC7 (sialic acid binding Ig like lectin 7)
- MIR223 (microRNA 223)
- F3 (coagulation factor III, tissue factor)
- CD2 (CD2 molecule)
- STAT5A (signal transducer and activator of transcription 5A)
- KIT (KIT proto-oncogene, receptor tyrosine kinase)
- PLK1 (polo like kinase 1)
- NTF3 (neurotrophin 3)
- NRAS (NRAS proto-oncogene, GTPase)
- GNB1 (G protein subunit beta 1)
- CADM1 (cell adhesion molecule 1)
- IL31 (interleukin 31)
- TPSAB1 (tryptase alpha/beta 1)
- FAS (Fas cell surface death receptor)
- CNR1 (cannabinoid receptor 1)
- CSF1R (colony stimulating factor 1 receptor)
- CNR2 (cannabinoid receptor 2)
- CD72 (CD72 molecule)
- NTRK3 (neurotrophic receptor tyrosine kinase 3)
- RIN3 (Ras and Rab interactor 3)
- PDGFRA (platelet derived growth factor receptor alpha)
- BRAF (B-Raf proto-oncogene, serine/threonine kinase)
- ASXL1 (ASXL transcriptional regulator 1)
- MATK (megakaryocyte-associated tyrosine kinase)
- IDH1 (isocitrate dehydrogenase (NADP(+)) 1)
- BCL2 (BCL2 apoptosis regulator)
- TNFSF9 (TNF superfamily member 9)
- OSM (oncostatin M)
- BCL2L11 (BCL2 like 11)
- TNFRSF8 (TNF receptor superfamily member 8)
- BCL2L1 (BCL2 like 1)
- MITF (melanocyte inducing transcription factor)
- PDGFRB (platelet derived growth factor receptor beta)
- PRG2 (proteoglycan 2, pro eosinophil major basic protein)
- CYP19A1 (cytochrome P450 family 19 subfamily A member 1)
- IL6 (interleukin 6)
- RASGRP4 (RAS guanyl releasing protein 4)
- PIK3CA (phosphatidylinositol-4,5-bisphosphate 3-kinase catalytic subunit alpha)
- CRH (corticotropin releasing hormone)
- TPSB2 (tryptase beta 2)
- GZMB (granzyme B)
- SH3BP2 (SH3 domain binding protein 2)
- PTK2 (protein tyrosine kinase 2)
- PTPN11 (protein tyrosine phosphatase non-receptor type 11)
- FGFR1 (fibroblast growth factor receptor 1)
- IL13 (interleukin 13)
- ETNK1 (ethanolamine kinase 1)
- NRP1 (neuropilin 1)
- IL31RA (interleukin 31 receptor A)
- MICB (MHC class I polypeptide-related sequence B)
- NRP2 (neuropilin 2)
- CD274 (CD274 molecule)
- B3GAT1 (beta-1,3-glucuronyltransferase 1)
- CEACAM1 (CEA cell adhesion molecule 1)
- CTNNB1 (catenin beta 1)
- HLA-B (major histocompatibility complex, class I, B)
- CDKN2A (cyclin dependent kinase inhibitor 2A)
- LIN28B (lin-28 RNA binding posttranscriptional regulator B)
- IL6R (interleukin 6 receptor)
- CRHR1 (corticotropin releasing hormone receptor 1)
- NGF (nerve growth factor)
- IL5RA (interleukin 5 receptor subunit alpha)
- FCER1A (Fc epsilon receptor Ia)
- NTF4 (neurotrophin 4)
- PAK1 (p21 (RAC1) activated kinase 1)
- KIR2DL4 (killer cell immunoglobulin like receptor, two Ig domains and long cytoplasmic tail 4)
- SF3B1 (splicing factor 3b subunit 1)
- CCL2 (C-C motif chemokine ligand 2)
- PARK7 (Parkinsonism associated deglycase)
- MIR142 (microRNA 142)
- TRAF4 (TNF receptor associated factor 4)
- TLR2 (toll like receptor 2)
- TGM2 (transglutaminase 2)
- FLT3 (fms related receptor tyrosine kinase 3)
- MTOR (mechanistic target of rapamycin kinase)
- KRAS (KRas proto-oncogene, GTPase)
- NTRK2 (neurotrophic receptor tyrosine kinase 2)

Gene set: Mastocytosis
